inositol phosphate phosphatase activity
Rattus norvegicus, Gene Ontology annotations

Catalysis of the reaction: inositol phosphate(n) + H2O = inositol phosphate(n-1) + phosphate. This reaction is the removal of a phosphate group from an inositol phosphate.

Identifier: GO:0052745
Parent terms: is a phosphatase activity
Child terms with annotated genes: inositol hexakisphosphate phosphatase activity (1); inositol bisphosphate phosphatase activity (8); inositol trisphosphate phosphatase activity (13); inositol tetrakisphosphate phosphatase activity (9); inositol pentakisphosphate phosphatase activity (2); inositol monophosphate phosphatase activity (3)
Aspect: molecular function
Evidence codes: IEA electronic annotation; ISO sequence orthology; ISS sequence or structural similarity

Genes annotated directly (2):
- Minpp1 (multiple inositol-polyphosphate phosphatase 1): enables, IEA; ISO
- Ocrl (OCRL, inositol polyphosphate-5-phosphatase): enables, IEA; ISS; ISO

Genes annotated directly: enables, IEA (7):
- Inpp5b (inositol polyphosphate-5-phosphatase B)
- Inpp5d (inositol polyphosphate-5-phosphatase D)
- Inpp5e (inositol polyphosphate-5-phosphatase E)
- Inpp5j (inositol polyphosphate-5-phosphatase J)
- Inppl1 (inositol polyphosphate phosphatase-like 1)
- Synj1 (synaptojanin 1)
- Synj2 (synaptojanin 2)

Further genes annotated to more specific terms (11):
Pten, Inpp5a, Inpp1, Mtmr7, Inpp5k, Inpp4b, Inpp4a, Bpnt1, Inpp5f, Impa2, Impa1
